# SLC16A10

Organism: Homo sapiens
Source: Enrichr library BioPlex 2017
Set type: proteins that physically interact with the named protein or belong to its complex
Resource: http://bioplex.hms.harvard.edu/

Genes (12):
GYG2, TMPRSS11B, ARMC6, EDEM2, CNDP1, DHRS9, TOR1AIP2, UPK1A, SLC22A9, ERAP1, LRRC32, KLK8
